# T cell antigen processing and presentation

Organism: Mus musculus
Source: Gene Ontology annotations
Aspect: biological process
Evidence codes: IDA direct assay; IMP mutant phenotype

The process in which a T cell expresses antigen (peptide or lipid) on its cell surface in association with an MHC protein complex.

Genes annotated directly (5):
- Icam1 (intercellular adhesion molecule 1): acts upstream of or within, IDA PMID:2479693
- Kdm5d (lysine demethylase 5D): acts upstream of or within, IDA PMID:16301625
- Rftn1 (raftlin lipid raft linker 1): involved in, IMP PMID:19414744
- Treml4 (triggering receptor expressed on myeloid cells-like 4): acts upstream of or within, IMP PMID:22210914
- Trex1 (three prime repair exonuclease 1): acts upstream of or within, IMP PMID:24218451

Identifier: GO:0002457
Synonyms: T lymphocyte antigen processing and presentation; T-cell antigen processing and presentation; T-lymphocyte antigen processing and presentation
Parent terms: is a antigen processing and presentation; part of T cell mediated immunity
